Organism: Caenorhabditis elegans
Source: WormEnrichr library RNAi Phenotypes WormBase 2018
Set type: genes associated with a phenotype

Genes (10):
aex-1 aex-2 aex-3 aex-4 aex-5 aex-6 dsc-1 inx-16 maph-1.1 pop-1

Gene set: expulsion variant WBPhenotype:0000205
